SHORT STATURE AND ADVANCED BONE AGE, WITH OR WITHOUT EARLY-ONSET OSTEOARTHRITIS AND/OR OSTEOCHONDRITIS DISSECANS
Rattus norvegicus, Rat Genome Database disease ontology annotations

Identifier: DOID:9001680
Synonyms: Familial Osteochondritis Dissecans; OD; SHORT STATURE AND ADVANCED BONE AGE; SSOAOD
Parent terms: is a osteoarthritis; is a osteochondritis dissecans; is a Growth Disorders
Evidence codes: ISO sequence orthology

Genes annotated directly (1):
- Acan (aggrecan): ISO from OMIM; ISO from ClinVar PMID:16080123
